Disease: hyperglycemia
Species: Danio rerio
Database: Alliance of Genome Resources disease annotations
Description: Abnormally high BLOOD GLUCOSE level.
Identifier: DOID:4195
Synonyms: Hyperglycemias; Postprandial Hyperglycemia; Postprandial Hyperglycemias
Parent terms: is a glucose metabolism disease
Child terms with annotated genes: glucose intolerance (23)
Evidence codes: IEA electronic annotation; TAS traceable author statement

Associated genes (62):
- cycsb (cytochrome c, somatic b): implicated via orthology, IEA based on CYC1 (Sce)
- si:ch73-208g10.1 (si:ch73-208g10.1): marker via orthology, IEA based on Icam1 (Rno)
- cyp2y3 (cytochrome P450, family 2, subfamily Y, polypeptide 3): implicated via orthology, IEA based on CYP2C9 (Hsa)
- tshba (thyroid stimulating hormone subunit beta a): marker via orthology, IEA based on TSHB (Hsa)
- ada (adenosine deaminase): marker via orthology, IEA based on Ada (Rno)
- mdh2 (malate dehydrogenase 2, NAD (mitochondrial)): implicated via orthology, IEA based on mdh-2 (Cel)
- epas1a (endothelial PAS domain protein 1a): marker via orthology, IEA based on Epas1 (Rno)
- pla2g4aa (phospholipase A2, group IVAa (cytosolic, calcium-dependent)): implicated via orthology, IEA based on Pla2g4a (Rno)
- adrb1 (adrenoceptor beta 1): marker via orthology, IEA based on Adrb1 (Rno)
- itgam.2 (integrin, alpha M (complement component 3 receptor 3 subunit), tandem duplicate 2): marker via orthology, IEA based on ITGAM (Hsa)
- il1fma (interleukin-1 family member A): marker via orthology, IEA based on IL1RN (Hsa)
- hk1 (hexokinase 1): implicated via orthology, IEA based on GLK1 (Sce)
- ptch1 (patched 1): marker via orthology, IEA based on PTCH1 (Hsa)
- tfa (transferrin-a): implicated via orthology, IEA based on TF (Hsa)
- sod1 (superoxide dismutase 1, soluble): implicated via orthology, IEA based on SOD1 (Hsa)
- neurod1 (neuronal differentiation 1): implicated via orthology, IEA based on NEUROD1 (Hsa)
- mmp9 (matrix metallopeptidase 9): marker via orthology, IEA based on Mmp9 (Rno)
- prkcba (protein kinase C, beta a): implicated via orthology, IEA based on Prkcb (Rno)
- glrx5 (glutaredoxin 5 homolog (S. cerevisiae)): implicated via orthology, IEA based on GLRX5 (Hsa)
- cyp11a1.2 (cytochrome P450 family 11 subfamily A member 1, tandem duplicate 2): marker via orthology, IEA based on Cyp11a1 (Rno)
- akr1b1.1 (aldo-keto reductase family 1, member B1 (aldose reductase), tandem duplicate 1): marker via orthology, IEA based on Akr1b1 (Rno)
- hspd1 (heat shock protein family D (Hsp60) member 1): marker via orthology, IEA based on Hspd1 (Rno)
- htr2aa (5-hydroxytryptamine receptor 2Aa): implicated via orthology, IEA based on Htr2a (Rno)
- htr2ab (5-hydroxytryptamine receptor 2Ab): implicated via orthology, IEA based on Htr2a (Rno)
- pon1 (paraoxonase 1): implicated via orthology, IEA based on PON1 (Hsa)
- prkcbb (protein kinase C, beta b): implicated via orthology, IEA based on Prkcb (Rno)
- gpx1a (glutathione peroxidase 1a): implicated via orthology, IEA based on GPX1 (Hsa)
- oxt (oxytocin): implicated via orthology, IEA based on Avp (Rno)
- hspg2 (heparan sulfate proteoglycan 2): marker via orthology, IEA based on HSPG2 (Hsa)
- ldha (lactate dehydrogenase A4): marker via orthology, IEA based on Ldha (Rno)
- ccl38.6 (chemokine (C-C motif) ligand 38, duplicate 6): marker via orthology, IEA based on CCL11 (Hsa)
- prkcz (protein kinase C, zeta): implicated via orthology, IEA based on Prkcz (Rno)
- adipor1b (adiponectin receptor 1b): marker via orthology, IEA based on Adipor1 (Rno)
- gpx1b (glutathione peroxidase 1b): implicated via orthology, IEA based on GPX1 (Hsa)
- icam3 (intercellular adhesion molecule 3): marker via orthology, IEA based on Icam1 (Rno)
- drd1b (dopamine receptor D1b): marker via orthology, IEA based on Drd1 (Rno)
- cbl (Cbl proto-oncogene): marker via orthology, IEA based on Cbl (Rno)
- gip (gastric inhibitory polypeptide): marker via orthology, IEA based on GIP (Hsa)
- il6 (interleukin 6 (interferon, beta 2)): marker via orthology, IEA based on IL6 (Hsa)
- f7i (coagulation factor VIIi): marker via orthology, IEA based on F7 (Hsa)
- hcrt (hypocretin neuropeptide precursor): marker via orthology, IEA based on Hcrt (Rno)
- lepr (leptin receptor): implicated via orthology, IEA based on Lepr (Rno)
- ppargc1a (peroxisome proliferator-activated receptor gamma, coactivator 1 alpha): marker via orthology, IEA based on Ppargc1a (Rno)
- avp (arginine vasopressin): implicated via orthology, IEA based on Avp (Rno)
- pklr (pyruvate kinase L/R): marker via orthology, IEA based on Pklr (Rno)
- hcrtr2 (hypocretin receptor 2): marker via orthology, IEA based on Hcrtr2 (Rno)
- m17 (IL-6 subfamily cytokine M17): marker via orthology, IEA based on Cntf (Rno)
- f2 (coagulation factor II, thrombin): marker via orthology, IEA based on F2 (Hsa)
- hrh3 (histamine receptor H3): implicated via orthology, IEA based on Hrh3 (Rno)
- pdx1 (pancreatic and duodenal homeobox 1): implicated, TAS PMID:39264236; TAS (sa280) PMID:34831487; TAS (sa280) PMID:34851372 | marker via orthology, IEA based on Pdx1 (Rno) | implicated via orthology, IEA based on PDX1 (Hsa)
- pla2g4ab (phospholipase A2, group IVAb (cytosolic, calcium-dependent)): implicated via orthology, IEA based on Pla2g4a (Rno)
- il1b (interleukin 1, beta): marker via orthology, IEA based on Il1b (Rno)
- itgav (integrin subunit alpha V): marker via orthology, IEA based on ITGAV (Hsa)
- epas1b (endothelial PAS domain protein 1b): marker via orthology, IEA based on Epas1 (Rno)
- adipor1a (adiponectin receptor 1a): marker via orthology, IEA based on Adipor1 (Rno)
- hp (haptoglobin): implicated via orthology, IEA based on HP (Hsa)
- hk2 (hexokinase 2): implicated via orthology, IEA based on GLK1 (Sce)
- f7 (coagulation factor VII): marker via orthology, IEA based on F7 (Hsa)
- si:zfos-411a11.2 (si:zfos-411a11.2): implicated via orthology, IEA based on CYP2C9 (Hsa)
- pcsk1 (proprotein convertase subtilisin/kexin type 1): marker via orthology, IEA based on Pcsk1 (Rno)
- cyp11a1.1 (cytochrome P450 family 11 subfamily A member 1, tandem duplicate 1): marker via orthology, IEA based on Cyp11a1 (Rno)
- akr1b1.2 (aldo-keto reductase family 1, member B1 (aldose reductase), tandem duplicate 2): marker via orthology, IEA based on Akr1b1 (Rno)

Further genes annotated to more specific terms (19):
- adipor2 (adiponectin receptor 2)
- ccl35.1 (chemokine (C-C motif) ligand 35, duplicate 1)
- ccl35.2 (chemokine (C-C motif) ligand 35, duplicate 2)
- coq2 (coenzyme Q2, polyprenyltransferase)
- hnf1a (HNF1 homeobox a)
- lepa (leptin a)
- mhc2daa (major histocompatibility complex class II DAA gene)
- mhc2dga (major histocompatibility complex class II DGA gene)
- neurog3 (neurogenin 3)
- pax6a (paired box 6a)
- pax6b (paired box 6b)
- plac8.1 (placenta associated 8, tandem duplicate 1)
- plac8.2 (placenta associated 8, tandem duplicate 2)
- prdx3 (peroxiredoxin 3)
- si:busm1-194e12.8 (si:busm1-194e12.8)
- slc27a1a (solute carrier family 27 member 1a)
- slc27a1b (solute carrier family 27 member 1b)
- wfs1a (Wolfram syndrome 1a (wolframin))
- zgc:123107 (zgc:123107)
